Set: encephalomeningocele
Species: Mus musculus (genes given as human orthologs)
Database: Harmonizome dataset MPO Gene-Phenotype Associations
Link: http://www.informatics.jax.org/searches/Phat.cgi?id=MP:0012260
Set type: phenotype
Association: gene-phenotype associations from phenotyping studies of knockout mice
Measurement: association by various assays depending on phenotype

Genes (8):
- APAF1 (apoptotic peptidase activating factor 1)
- CASP3 (caspase 3)
- CECR2 (CECR2 histone acetyl-lysine reader)
- DNM2 (dynamin 2)
- FUZ (fuzzy planar cell polarity protein)
- PTPN9 (protein tyrosine phosphatase non-receptor type 9)
- SCRIB (scribble planar cell polarity protein)
- TMEM67 (transmembrane protein 67)
